Organism: Xenopus tropicalis
Source: Gene Ontology annotations
Aspect: molecular function
Evidence codes: IBA biological aspect of ancestor; IEA electronic annotation; ISS sequence or structural similarity

Genes annotated directly (5):
- ankh (ANKH inorganic pyrophosphate transport regulator): enables, IEA; IBA
- slc25a3 (solute carrier family 25 member 3): enables, IEA; IBA
- xpr1 (xenotropic and polytropic retrovirus receptor 1): enables, ISS; IBA
- slc20a2: enables, IEA
- slc20a1 (solute carrier family 20 member 1): enables, IEA

Further genes annotated to more specific terms (7):
- slc17a7 (solute carrier family 17 (vesicular glutamate transporter), member 7)
- slc25a24 (solute carrier family 25 member 24)
- slc34a2 (solute carrier family 34 member 2)
- slc34a3 (solute carrier family 34 (type II sodium/phosphate cotransporter), member 3)
- slc37a1 (solute carrier family 37 member 1)
- slc37a2 (solute carrier family 37 (glucose-6-phosphate transporter), member 2)
- slc37a4 (solute carrier family 37 member 4)

GO term: phosphate transmembrane transporter activity
Enables the transfer of phosphate ions from one side of a membrane to the other, up its concentration gradient. The transporter binds the solute and undergoes a series of conformational changes. Transport works equally well in either direction and is driven by a chemiosmotic source of energy. Secondary active transporters include symporters and antiporters.
Identifier: GO:0005315
Synonyms: inorganic phosphate transmembrane transporter activity
Parent terms: is a secondary active transmembrane transporter activity
Child terms with annotated genes: sodium:phosphate symporter activity (5); organophosphate:phosphate antiporter activity (4); phosphate ion uniporter activity (1)
